Organism: Homo sapiens
Source: Enrichr library Tabula Sapiens
Set type: marker genes of a cell type
Resource: https://tabula-sapiens-portal.ds.czbiohub.org/

Genes (100):
B2M, BTG1, CCL4, CXCR4, DNAJB1, EEF1A1, EIF1, FAU, FOS, FTH1, HSP90AA1, HSP90AB1, HSPA1A, IL7R, JUND, MT-ATP6, MT-CO1, MT-CO2, MT-CO3, MT-CYB, MT-ND1, MT-ND2, MT-ND3, MT-ND4, MT-ND5,
NACA, PTMA, RPL10A, RPL11, RPL12, RPL13A, RPL14, RPL15, RPL18, RPL18A, RPL19, RPL21, RPL23A, RPL26, RPL27, RPL27A, RPL28, RPL29, RPL3, RPL30, RPL32, RPL34, RPL35, RPL35A, RPL36,
RPL37, RPL37A, RPL38, RPL39, RPL41, RPL5, RPL6, RPL7A, RPL8, RPL9, RPLP1, RPLP2, RPS11, RPS13, RPS14, RPS15, RPS15A, RPS16, RPS18, RPS19, RPS2, RPS20, RPS21, RPS23, RPS24,
RPS25, RPS27, RPS27A, RPS28, RPS29, RPS3, RPS3A, RPS4X, RPS5, RPS6, RPS7, RPS8, RPS9, RPSA, SRGN, TMSB10, TMSB4X, TNFAIP3, TPT1, TSC22D3, TXNIP, UBA52, VIM, ZFP36, ZFP36L2

Gene list: Muscle-cd4-positive, Alpha-Beta T Cell
